Organism: Homo sapiens
Source: Enrichr library Rummagene signatures
Set type: gene sets mined from supplementary tables of open-access papers
Resource: https://rummagene.com/

Labelled down (23):
RBM39, AMFR, P3H2, IGFBP5, STX16, MED12, LMO4, C1QTNF1, PLSCR1, PPP1R3E, OGT, SIN3B, DLGAP4, RXRB, SIGMAR1, KIRREL1, CERCAM, PEX5, AGPAT1, THBS1, ATP11B, USP11, TNPO2

Set: PMC2810306-1471-2164-10-613-S2.XLS-Down In Early stage-Gene Symbol
Study: PMC2810306
